autosomal recessive nonsyndromic deafness 59
Mus musculus, Rat Genome Database disease ontology annotations

An autosomal recessive nonsyndromic deafness that is characterized by prelingual onset with severe to profound, stable hearing loss and has material basis in mutation in the DFNB59 gene on chromosome 2q31.

Identifier: DOID:0110511
Synonyms: autosomal recessive deafness 59; AUTOSOMAL RECESSIVE NONSYNDROMIC HEARING LOSS 59; DFNB59; PJVK-RELATED DISORDER
Parent terms: is a autosomal recessive nonsyndromic deafness
Evidence codes: IAGP association of genotype and phenotype; ISO sequence orthology

Genes annotated directly (1):
- Pjvk (pejvakin): IAGP from MouseDO; ISO from CTD; ISO from OMIM; 1 more
